# negative regulation of L-leucine import across plasma membrane

Organism: Candida dubliniensis CD36
Source: Gene Ontology annotations
Aspect: biological process
Evidence codes: IEA electronic annotation

Any process that stops, prevents or reduces the frequency, rate or extent of L-leucine import across plasma membrane.

Genes annotated directly (1):
- RSP5 (NEDD4 family E3 ubiquitin-protein ligase): acts upstream of or within, IEA

Identifier: GO:1905533
Synonyms: down regulation of L-leucine import into cell; down-regulation of L-leucine import into cell; downregulation of L-leucine import into cell; negative regulation of L-leucine import into cell
Parent terms: is a negative regulation of organic acid transport; is a negative regulation of transmembrane transport; is a negative regulation of amino acid transport; is a regulation of L-leucine import across plasma membrane
Regulates: negatively regulates L-leucine import across plasma membrane
